Organism: Homo sapiens
Source: Enrichr library BioPlex 2017
Set type: proteins that physically interact with the named protein or belong to its complex
Resource: http://bioplex.hms.harvard.edu/

Genes (26):
- FAM167A (family with sequence similarity 167 member A)
- PMF1 (polyamine modulated factor 1)
- KNL1 (kinetochore scaffold 1)
- MTMR6 (myotubularin related protein 6)
- STX11 (syntaxin 11)
- NSL1 (NSL1 component of MIS12 kinetochore complex)
- LTBR (lymphotoxin beta receptor)
- PPP1CC (protein phosphatase 1 catalytic subunit gamma)
- DSN1 (DSN1 component of MIS12 kinetochore complex)
- SPC24 (SPC24 component of NDC80 kinetochore complex)
- NFS1 (NFS1 cysteine desulfurase)
- MIS12 (MIS12 kinetochore complex component)
- EXOC1 (exocyst complex component 1)
- SPC25 (SPC25 component of NDC80 kinetochore complex)
- RRBP1 (ribosome binding protein 1)
- NUF2 (NUF2 component of NDC80 kinetochore complex)
- CCDC22 (CCC complex scaffolding subunit CCDC22)
- THBS2 (thrombospondin 2)
- NEU2 (neuraminidase 2)
- MLF1 (myeloid leukemia factor 1)
- STX19 (syntaxin 19)
- LYRM4 (LYR motif containing 4)
- SYCE3 (synaptonemal complex central element protein 3)
- NDC80 (NDC80 kinetochore complex component)
- STX18 (syntaxin 18)
- PCOLCE2 (procollagen C-endopeptidase enhancer 2)

Gene set: ZWINT
